Disease: cardiomyopathy, familial restrictive, 1
Species: Homo sapiens
Database: GenCC gene-disease validity submissions
Identifier: MONDO:0007270

Genes (1):
- TNNI3 (troponin I3, cardiac type): strong (autosomal dominant, Labcorp Genetics (formerly Invitae)) PMID:12531876 PMID:17027633
